# IRAK4 deficiency (TLR2/4)

Organism: Homo sapiens
Source: miEAA, miRPathDB Reactome mature

microRNAs (1):
hsa-miR-146a-5p
